# Nimodipine Action Pathway

Organism: Homo sapiens
Source: PathWhiz, Enrichment Map gene sets

Genes (47):
PRKACA, SNTB2, ATP1B2, ATP1B4, ABCC9, PLN, ATP2A2, SCN5A, ATP1A4, CACNA1C, KCNH2, KCNJ3, KCNQ1, DLG1, KCNJ4, KCND3, SNTB1, TPM1, ATP1A1, KCNE2, CACNA2D2, ATP1A3, KCNJ11, ATP1B1, RYR2,
HCN4, CACNA1G, SNTA1, KCNJ2, KCNE1, CACNA1H, CACNB1, ALG10B, FXYD2, TPM2, KCNA5, SLC8A1, PRKAR1A, KCNJ8, ATP1A2, ABCC8, ATP1B3, CHRM2, ADRB1, KCNJ5, KCNK1, KCNIP2

Identifier: PW000395
